# Other specified iron deficiency anemias

Organism: Homo sapiens
Source: DisGeNET, all sources
Class: Disease or Syndrome

Score 0.1 to 0.3 (13):
APP, ATP7A, C1QA, CRP, CST3, FN1, GPX1, IL6, IREB2, SLC11A2, SLC4A1, KAT5, HAMP

UMLS: C0029810
